Organism: Mus musculus
Source: Rat Genome Database disease ontology annotations
Evidence codes: IDA direct assay; IEP expression pattern; IMP mutant phenotype; ISO sequence orthology

Genes annotated directly (12):
- Abcb1a (ATP-binding cassette, sub-family B member 1A): ISO from CTD PMID:24498193
- Ccl4 (C-C motif chemokine ligand 4): ISO PMID:16238536
- Hba-a1 (hemoglobin alpha, adult chain 1): treatment, ISO PMID:18786935
- Hba-a2 (hemoglobin alpha, adult chain 2): treatment, ISO PMID:18786935
- Irak3 (interleukin-1 receptor-associated kinase 3): treatment, ISO PMID:27832756
- Lcn2 (lipocalin 2): IEP PMID:25234944 | exacerbates, IMP PMID:16446425; IMP PMID:25234944
- Muc2 (mucin 2): ISO PMID:23798529
- Ntrk2 (neurotrophic tyrosine kinase, receptor, type 2): onset, ISO PMID:21411668
- Plac8 (placenta-specific 8): severity, IMP PMID:17404296
- Rnasel (ribonuclease L (2', 5'-oligoisoadenylate synthetase-dependent)): severity, IMP PMID:19075243
- Slc6a4 (solute carrier family 6 (neurotransmitter transporter, serotonin), member 4): IDA PMID:19747920
- Tnf (tumor necrosis factor): ISO PMID:9466473

Further genes annotated to more specific terms (3):
- Tlr2 (toll-like receptor 2)
- Tlr4 (toll-like receptor 4)
- Tlr7 (toll-like receptor 7)

Disease: Escherichia Coli Infections
Infections with bacteria of the species ESCHERICHIA COLI.
Identifier: DOID:9002953
Synonyms: E coli Infection; E coli Infections; Escherichia coli Infection
Parent terms: is a Enterobacteriaceae Infections
Child terms with annotated genes: Escherichia Coli Meningitis (3)
